# Human papillomavirus type 8

Organism: Homo sapiens
Source: Harmonizome dataset Virus MINT Protein-Virus Interactions
Set type: virus
Association: protein-virus associations from curated protein interaction studies
Measurement: association by literature curation

Genes (8):
NAP1L1, MAGI1, GPS2, CEBPB, XRCC1, CEBPA, EP300, DLG1
